Organism: Caenorhabditis elegans
Source: WormEnrichr library GO Biological Process GeneRIF Predicted zscore
Set type: genes predicted for the term from their co-expression with genes already linked to it

Genes (200):
aat-5, abt-2, abts-3, ace-2, acy-3, adah-1, adt-2, aex-3, ampd-1, atgp-1, azin-1, B0303.11, bam-2, bar-1, C14A4.12, C26D10.6, C34F6.10, C44H9.5, camt-1, catp-7, cca-1, cccp-1, ceh-18, cest-26, clip-1,
cpna-1, cpna-5, cpz-2, crim-1, dct-6, deb-1, dec-7, dgk-1, dgk-5, dlk-1, dmsr-1, dnbp-1, drh-2, dyc-1, egl-10, egl-15, egl-19, egl-44, egl-8, exc-5, exc-7, F07A11.4, F13D2.1, F21D12.3, F28C1.3,
F32B5.7, F46G10.2, F49E2.2, F54D1.6, F55H12.3, fbl-1, frm-3, fshr-1, fut-8, gap-1, gbb-1, gcy-28, gei-1, gem-1, glt-4, gon-1, gon-2, gpcp-1, gtl-1, hda-4, hif-1, hir-1, ifb-1, ifb-2, ifo-1,
ilcr-1, inx-1, ipla-7, itr-1, itx-1, jph-1, K03A11.5, K05F1.6, kcc-2, kin-1, kin-2, kin-29, klf-1, klp-4, lec-3, lev-10, lfe-2, lfi-1, lgc-39, lim-9, lin-14, lin-18, lin-2, M04C3.1, maph-1.1,
math-26, mbl-1, mca-2, mca-3, mct-4, mgl-2, mig-39, mlk-1, mpz-1, mrp-1, ncr-1, ncs-2, ncx-2, nep-11, nep-2, nep-21, nep-26, nhl-1, nhr-14, nhr-45, nhx-4, nkb-3, nlg-1, npr-28, nrfl-1,
nrx-1, pat-12, pat-2, pde-4, pde-6, pdfr-1, pept-3, pes-7, pitp-1, plc-1, plc-2, qui-1, R07E3.1, rbc-1, rbf-1, rege-1, rhgf-1, rig-6, rpy-1, rskn-2, saeg-1, slo-1, slo-2, sma-9, smp-2,
snf-3, soc-2, spv-1, srlf-32, srr-4, T01E8.1, T12A7.2, T13H5.1, T19D12.2, T19D12.6, T21C9.6, T23F2.2, tat-2, tax-6, tep-1, tmc-1, tmem-24, tom-1, tpa-1, tps-1, trak-1, tub-2, twk-8, unc-10, unc-103,
unc-104, unc-13, unc-14, unc-2, unc-36, unc-43, unc-49, unc-53, unc-64, unc-68, unc-73, unc-79, unc-80, unc-82, unc-83, unc-9, unk-1, vhp-1, wdr-62, xbx-5, Y102A11A.3, Y47G6A.5, Y54F10AM.8, ZC190.4, ZK121.2

Gene set: positive regulation of intracellular signal transduction (GO:1902533)
